# amb2 Integrin signaling

Organism: Homo sapiens
Source: Harmonizome dataset PID Pathways
Set type: pathway
Association: protein-pathway associations from curated pathways
Measurement: association by literature curation

Genes (40):
AGER, AKT1, APOB, BLK, CCN2, FGR, FYN, HCK, HMGB1, ICAM1, IL6, ITGAM, ITGB2, JAM2, JAM3, LCK, LRP1, LYN, MMP2, MMP9, MST1, MST1R, MYH2, NFKB1, PLAT,
PLAU, PLAUR, PLG, PRKCZ, RAP1A, RAP1B, RHOA, ROCK1, SELP, SELPLG, SRC, THY1, TLN1, TNF, YES1

Link: http://public.ndexbio.org/#/network/5d4f90b6-6188-11e5-8ac5-06603eb7f303
